Organism: Homo sapiens
Source: miEAA, miRTarBase mature

microRNAs (32):
hsa-miR-4802-3p, hsa-miR-1304-5p, hsa-miR-362-3p, hsa-miR-942-3p, hsa-miR-603, hsa-miR-3928-3p, hsa-miR-4533, hsa-miR-4476, hsa-miR-3915, hsa-miR-4689, hsa-miR-4789-5p, hsa-miR-98-3p, hsa-let-7f-1-3p, hsa-miR-7-5p, hsa-miR-187-5p, hsa-miR-152-5p, hsa-let-7a-3p, hsa-miR-6858-5p, hsa-miR-6757-3p, hsa-miR-1185-1-3p, hsa-miR-6876-5p, hsa-miR-329-3p, hsa-miR-8485, hsa-miR-4652-3p, hsa-miR-9-5p,
hsa-miR-1185-2-3p, hsa-miR-1224-5p, hsa-let-7f-2-3p, hsa-miR-597-3p, hsa-miR-3941, hsa-miR-182-3p, hsa-let-7b-3p

microRNA set: ALDH1A3
